Mitochondrial pathology
Homo sapiens, DisGeNET, all sources

UMLS: C3825201
Class: Disease or Syndrome

Score below 0.1, mostly text-mined (20):
- SOD1 (superoxide dismutase 1)
- PINK1 (PTEN induced kinase 1)
- DES (desmin)
- SNCA (synuclein alpha)
- BGLAP (bone gamma-carboxyglutamate protein)
- CEACAM1 (CEA cell adhesion molecule 1)
- FXN (frataxin)
- GFAP (glial fibrillary acidic protein)
- ITIH4 (inter-alpha-trypsin inhibitor heavy chain 4)
- AFDN (afadin, adherens junction formation factor)
- PEX12 (peroxisomal biogenesis factor 12)
- PLEC (plectin)
- TGFB2 (transforming growth factor beta 2)
- UTRN (utrophin)
- AKAP1 (A-kinase anchoring protein 1)
- PEX16 (peroxisomal biogenesis factor 16)
- CCS (copper chaperone for superoxide dismutase)
- SIRT3 (sirtuin 3)
- LRRK2 (leucine rich repeat kinase 2)
- CHCHD10 (coiled-coil-helix-coiled-coil-helix domain containing 10)
